Set: regulation of tube length, open tracheal system (GO:0035159)
Species: Drosophila melanogaster
Database: FlyEnrichr library GO Biological Process 2018
Set type: genes annotated to a Gene Ontology biological process

Genes (35):
bark, fz, Chc, Mcr, pasi1, knk, Sec24CD, Mmp1, verm, dpp, stan, nrv2, pasi2, garz, Atpalpha, Fas2, wus, sano, Rho1, vari, grh, gammaCOP, serp, ds, kune,
rtv, zip, chico, kkv, ft, fj, conv, dsh, deltaCOP, sqh
